Organism: Homo sapiens
Source: Enrichr library Panther 2016
Set type: genes taking part in a curated pathway
Resource: http://www.pantherdb.org/pathway/

Genes (112):
ELF1, PDGFB, MAPK15, MYC, PRKCA, SHC2, PIK3R5, ARHGAP9, GABPA, RERG, RASA4, MAPK3, FLI1, SOS1, ELF4, ARAF, MAPKAPK2, MAPK6, PKN2, STAT5A, MAP2K2, PDGFA, STAT2, STAT5B, ITPR2,
PLCG1, PIK3CG, RPS6KA5, SRF, ARHGAP10, JAK2, HRAS, SOS2, ARHGAP15, AKT2, ELF3, ARHGAP6, PIK3CB, VAV2, PIK3CD, ITPR1, MAPK8, ELF5, RPS6KB1, RASA1, MYCBP, ARHGAP4, ARHGAP1, CHUK, MAPK7,
ARHGAP8, FOS, RPS6KA6, ETV3, SHC3, GSK3A, RPS6KA1, ERF, RPS6KA4, JAK1, RAF1, RPS6KA3, MKNK2, SPDEF, STAT6, PDGFRA, PIK3R1, RASA4B, FEV, STAT4, PDGFRB, EHF, SHC1, RPS6KC1, STAT3,
PLCG2, MAPK1, OPHN1, ELK1, PIK3CA, ARHGAP5, BRAF, RPS6KB2, ARHGAP26, VAV3, JAK3, NCK2, GSK3B, IKBKB, RAB11B, PDPK1, ARHGAP12, NCK1, NRAS, MKNK1, VAV1, ELF2, ELK4, SRGAP1, PIK3C3,
PIK3R2, ARHGAP42, RPS6KA2, ERG, ETS1, STAT1, MAP2K1, SRGAP3, PIK3R3, JUN, RASA2, ITPR3

Set: PDGF signaling pathway Homo sapiens P00047
